Organism: Homo sapiens
Source: Rat Genome Database disease ontology annotations
Evidence codes: ISO sequence orthology

Genes annotated directly (2):
- IL10 (interleukin 10): ISO PMID:7593621
- IL6 (interleukin 6): treatment, ISO PMID:1381315

Disease: Shwartzman phenomenon
Hemorrhagic necrosis that was first demonstrated in rabbits with a two-step reaction, an initial local (intradermal) or general (intravenous) injection of a priming endotoxin (ENDOTOXINS) followed by a second intravenous endotoxin injection (provoking agent) 24 h later. The acute inflammation damages the small blood vessels. The following intravascular coagulation leads to capillary and venous THROMBOSIS and NECROSIS. Shwartzman phenomenon can also occur in other species with a single injection of a provoking agent, and during infections or pregnancy. Its susceptibility depends on the status of IMMUNE SYSTEM, coagulation, FIBRINOLYSIS, and blood flow.
Identifier: DOID:3825
Synonyms: Schwartzman Phenomenon; Schwartzman Reaction; Schwartzman reactions; Shwartzman reaction
Parent terms: is a vascular hemostatic disease; is a vasculitis
